ADCY5 (Homo sapiens): relations recorded in curated interaction databases

ADCY5 interacts with ADCY2 (BioGRID/HPRD) [PMID 9268375]; AK2 (IntAct/BioGRID) [PMID 30021884]; CAV1 (BioGRID) [PMID 21228062]; DCAF6 (BioGRID) [PMID 36688959]; GNAI1 (BioGRID/HPRD) [PMID 9748257]; GNAS (HPRD) [PMID 9268375]; GNB1 (BioGRID) [PMID 17110384]; GNB2 (BioGRID) [PMID 17110384]; PRKACA (HPRD) [PMID 7759492]; PRKCA (HPRD) [PMID 8206971]; PRKCZ (HPRD) [PMID 8206971]; RGS2 (BioGRID/HPRD) [PMID 12604604]; TFRC (IntAct/BioGRID) [PMID 30021884].